GO term: L-cysteine biosynthetic process
Species: Pseudomonas aeruginosa PAO1
Database: Gene Ontology annotations
Description: The chemical reactions and pathways resulting in the formation of L-cysteine, 2-amino-3-mercaptopropanoic acid.
Identifier: GO:0019344
Synonyms: cysteine anabolism; cysteine biosynthesis; cysteine formation; cysteine synthesis
Parent terms: is a sulfur amino acid biosynthetic process; is a serine family amino acid biosynthetic process; is a proteinogenic amino acid biosynthetic process
Aspect: biological process
Evidence codes: IBA biological aspect of ancestor; IEA electronic annotation; IMP mutant phenotype

Genes annotated directly (7):
- cysB (transcriptional regulator CysB): involved in, IMP PMID:9218775; IBA
- cysE (O-acetylserine synthase): involved in, IEA
- cysH (phosphoadenosine phosphosulfate reductase): involved in, IEA
- cysK (cysteine synthase A): involved in, IEA; IBA
- cysM (cysteine synthase B): involved in, IEA; IBA
- metY (O-acetylhomoserine aminocarboxypropyltransferase): involved in, IEA
- PA0846 (sulfate transporter CysZ): involved in, IBA; IEA

Genes annotated directly: involved in, IBA (4):
PA2104, PA0399, PA1061, PA0400
